# CKM complex

Organism: Macaca mulatta
Source: Gene Ontology annotations
Aspect: cellular component
Evidence codes: IBA biological aspect of ancestor; IEA electronic annotation

Cyclin-dependent kinase complex which reversibly associates with the Mediator complex. In Saccharomyces cerevisiae it consists of SSN2, SSN3, SSN8 and SRB8.

Genes annotated directly (5):
- CCNC (cyclin C): part of, IEA
- CDK19 (cyclin dependent kinase 19): part of, IBA
- CDK8 (cyclin dependent kinase 8): part of, IBA; IEA
- MED12 (mediator complex subunit 12): part of, IEA
- MED13 (mediator complex subunit 13): part of, IEA

Identifier: GO:1990508
Synonyms: CDK8 kinase module; SRB8-SRB11 complex; SRB8/9/10/11 complex
Parent terms: is a nuclear cyclin-dependent protein kinase holoenzyme complex
